PMC7299830 F3
Homo sapiens, Enrichr library PFOCR Pathways 2023

Study: PMC7299830
Set type: genes read from a pathway figure of a published paper
Resource: https://pfocr.wikipathways.org/

Genes (26):
PML, CD40, GSK3B, HIF1A, PCNA, JUN, SCO2, TNF, BRCA1, PERP, GML2, E2F1, BCR, MDM2, BAX, ATF2, GML, STAG1, HDAC9, PIAS1, PTEN, WT1, MDM4, JMY, FAS,
TOPBP1
